# interstitial lung disease

Organism: Homo sapiens
Source: GenCC gene-disease validity submissions

Genes (3):
- ARHGAP42 (Rho GTPase activating protein 42): limited (autosomal recessive, PanelApp Australia) PMID:34232960
- LAMP3 (lysosome associated membrane protein 3): strong (autosomal recessive, Stanford Center for Undiagnosed Diseases) PMID:40023045
- MUC5B (mucin 5B, oligomeric mucus/gel-forming): limited (autosomal recessive, Ambry Genetics)

Identifier: MONDO:0015925
